Organism: Sus scrofa
Source: Gene Ontology annotations
Aspect: biological process
Further genes annotated only to more specific terms: 670
Evidence codes: IBA biological aspect of ancestor; IEA electronic annotation; ISS sequence or structural similarity

Genes annotated directly (7):
- GHRL (ghrelin and obestatin prepropeptide): involved in, IEA; ISS
- C4H1orf56 (chromosome 4 C1orf56 homolog): involved in, IBA; IEA
- CLU (clusterin): involved in, IEA; ISS
- TGFB2 (transforming growth factor beta 2): involved in, IBA; ISS
- SOX9 (SRY-box transcription factor 9): involved in, ISS
- NFKBIA (NFKB inhibitor alpha): involved in, ISS
- LOC100520680 (platelet factor 4): involved in, ISS

Genes annotated directly: involved in, IBA (20):
- A0A5G2RBJ3
- BRICD5 (BRICHOS domain containing 5)
- ECRG4 (ECRG4 augurin precursor)
- GKN1 (gastrokine 1)
- GKN2 (gastrokine 2)
- GKN3 (gastrokine 3)
- JUN (Jun proto-oncogene, AP-1 transcription factor subunit)
- JUNB (JunB proto-oncogene, AP-1 transcription factor subunit)
- STAT1 (signal transducer and activator of transcription 1)
- STAT2 (signal transducer and activator of transcription 2)
- STAT3 (signal transducer and activator of transcription 3)
- STAT5A (signal transducer and activator of transcription 5A)
- STAT5B (signal transducer and activator of transcription 5B)
- TFAP2B (transcription factor AP-2 beta)
- TFAP2C (transcription factor AP-2 gamma)
- TFAP2D (transcription factor AP-2 delta)
- TFAP2E (transcription factor AP-2 epsilon)
- TGFB1 (transforming growth factor beta 1)
- TGFB3 (transforming growth factor beta 3)
- TNFRSF9 (TNF receptor superfamily member 9)

Genes annotated directly: involved in, IEA (47):
ADGRG1 ARG1 ATG13 AVPR1B BEX4 BIRC6 CCDC88A CDK6 CIB1 COL18A1 CXCL11 DVL2 EMILIN1 ERBB2 ERBB3 FES HP1BP3 IER5 INHA INSM1 JAG1 JAG2 JUP KCNH1 KIT
KSR1 LOC100520248 MEAK7 MZB1 NACC1 NACC2 NGFR NKX3-1 NPM1 PIAS1 PID1 S100A11 SAV1 SHH SIX3 SMIM22 TCFL5 TIAL1 TMIGD1 TNFAIP3 TRAPPC14 TRNP1

GO term: regulation of cell population proliferation
Any process that modulates the frequency, rate or extent of cell proliferation.
Identifier: GO:0042127
Parent terms: is a regulation of cellular process
Regulates: regulates cell population proliferation
Child terms with annotated genes: positive regulation of cell population proliferation (433); negative regulation of cell population proliferation (284); regulation of mesenchymal cell proliferation (7); regulation of skeletal muscle cell proliferation (7); regulation of osteoblast proliferation (15); regulation of fibroblast proliferation (28); regulation of smooth muscle cell proliferation (54); regulation of epithelial cell proliferation (151); regulation of cardiac muscle cell proliferation (11); regulation of glial cell proliferation (8); regulation of cell proliferation involved in tissue homeostasis (1); regulation of fat cell proliferation (7); regulation of leukocyte proliferation (119); regulation of hair follicle cell proliferation (1); regulation of cell proliferation in bone marrow (2); regulation of stem cell proliferation (21); regulation of glomerular mesangial cell proliferation (3); regulation of chorionic trophoblast cell proliferation (3); regulation of trophectodermal cell proliferation (1); regulation of mammary stem cell proliferation (1); regulation of cell proliferation involved in heart morphogenesis (5); regulation of neural precursor cell proliferation (29); regulation of myoblast proliferation (8)
